microRNA set: GO0031072 heat shock protein binding
Species: Mus musculus
Database: miEAA, miRWalk GO mature

microRNAs (29):
mmu-let-7b-5p, mmu-miR-101a-3p, mmu-miR-124-3p, mmu-miR-125b-5p, mmu-miR-134-5p, mmu-miR-136-5p, mmu-miR-142a-3p, mmu-miR-15a-5p, mmu-miR-17-5p, mmu-miR-181a-5p, mmu-miR-181b-5p, mmu-miR-190a-5p, mmu-miR-19b-3p, mmu-miR-223-3p, mmu-miR-24-3p, mmu-miR-26a-5p, mmu-miR-297a-5p, mmu-miR-29b-3p, mmu-miR-301b-3p, mmu-miR-30e-5p, mmu-miR-324-3p, mmu-miR-340-5p, mmu-miR-362-5p, mmu-miR-425-5p, mmu-miR-433-3p,
mmu-miR-541-5p, mmu-miR-7b-5p, mmu-miR-9-5p, mmu-miR-96-5p
